partial duplication of the phalanx of hand
Homo sapiens, Harmonizome dataset HPO Gene-Disease Associations

A partial duplication, depending on severity leading to a broad or bifid appearance, affecting one or more of the phalanges of the hand. As opposed to a complete duplication there is still a variable degree of fusion between the duplicated bones. (Human Phenotype Ontology, HP_0009999)

Link: http://compbio.charite.de/hpoweb/showterm?id=HP:0009999
Set type: phenotype
Association: gene-phenotype associations by mapping disease genes to disease phenotypes
Measurement: association by data aggregation

Genes (9):
- CANT1 (calcium activated nucleotidase 1)
- SALL1 (spalt like transcription factor 1)
- KIF7 (kinesin family member 7)
- RPS19 (ribosomal protein S19)
- TBX5 (T-box transcription factor 5)
- FGF10 (fibroblast growth factor 10)
- FGFR2 (fibroblast growth factor receptor 2)
- FGFR3 (fibroblast growth factor receptor 3)
- TWIST1 (twist family bHLH transcription factor 1)
